Gene list: MP:0000706 small thymus
Species: Mus musculus
Database: Enrichr library MGI Mammalian Phenotype 2017
Set type: genes associated with a phenotype

Genes (84):
Lmna, Trp53, Ccnd3, Bcl11a, Prkdc, Klhdc2, Ptpn6, Fus, Slc19a1, Pcsk5, Cd3e, Spop, Gabpa, Lhcgr, Col10a1, Sp3, Tbx1, Kmt2e, Cux1, Notch3, Lrfn2, Ikbkg, Dnase2a, Mdc1, Rpl27a,
Cd247, Aif1l, Foxn1, Phf20, Bcl6, Jak1, Cacnb4, Fgf10, Nrxn1, Socs1, Snai2, Satb1, Il7r, Bad, Cyp1a1, Crip3, Jak3, Lrrk1, Trp53bp1, Runx1, Lig4, Rhbdf1, Hoxb9, Tacc3, Lat,
Il2rg, Tmem248, Rsad1, Gfi1, Inpp5d, Ncor1, Ccnb2, Kat6a, Lcp2, Msi2, Araf, Cdk6, Il7, Dnmt3b, Foxp3, Dck, Arhgap5, Ctc1, Recql4, Ripply3, Rag1, Kifap3, Bcl2, Ppm1d, Atm,
Xrcc6, Zeb1, Map3k14, Jmjd6, Dagla, Hells, Chd7, Spi1, Fads2
